Organism: Mus musculus
Source: CellMarker 2.0
Tissue: Dermal papilla
Condition: normal

Marker genes (1):
- Pecam1 (platelet/endothelial cell adhesion molecule 1): experiment (PMID 32755548)

Cell type: Endothelial cell, Dermal papilla
Cell Ontology: CL:0000115
Papers: Distinct Regulatory Programs Control the Latent Regenerative Potential of Dermal Fibroblasts during Wound Healing. Cell stem cell 2020 (PMID 32755548)
